Transcription factor: SOX12 (SRY-box transcription factor 12)
Species: Homo sapiens
Database: ChEA3, ARCHS4 co-expression library
Content: the 300 genes whose expression follows the factor's most closely across public RNA-seq samples

Co-expressed genes (300):
FBXL19, PTMS, NLGN2, PCGF2, RCOR2, MAZ, SMARCA4, FAM171A2, FBRSL1, PIK3R2, MTA1, CBX2, NT5DC2, MARCKSL1, B4GALNT4, ADGRL1, RNF187, CSNK1E, PRRC2B, MLLT1, PRR12, ZNF512B, SBK1, CTXN1, ATN1,
FSCN1, DBN1, LMNB2, MIDN, WIZ, PRRC2A, LSM14B, DPYSL3, LLGL1, PTOV1, NACC1, SSBP3, HNRNPA0, ANKRD13B, SREBF2, PABPN1, YWHAE, ILF3, GOLGA2P7, TCF3, ERF, OBSL1, IGF2BP2, SCRIB, CBX1,
HCFC1, TNPO2, MEGF8, ZNF618, CHD4, MAP6, DPYSL4, MEX3A, SIX5, PLPPR3, MEX3D, STAU1, ZNF768, MARK4, PPDPF, TRIM28, AUTS2, NAT14, B4GALT2, RAB11FIP3, SAMD1, ARVCF, GDF11, PHF21B, ZNF219,
ZNF358, PLCG1, CDH24, KHDRBS1, PTPRS, ZNF48, GPC2, H1-10, PRR36, ZNF629, UBE2S, SCAF1, LARP1, NKAIN1, DPYSL5, GPSM1, CACNG7, HNRNPUL1, SSRP1, ZIC5, SMO, ANO8, BTBD2, BAG6, DYNLL2,
U2AF2, FUS, FKBP10, SYNGAP1, TUBB2B, CBARP, PATZ1, IGF2BP1, LRP3, PELP1, HNRNPAB, ENTREP3, MBD3, IGLON5, PRKCSH, TTYH3, NME4, CNIH2, TUBB, APC2, CELSR3, KPNB1, ZC3H7B, SEZ6L2, RPS15AP38,
PODXL2, UBQLN4, SALL2, ZNF598, EHMT2, GNB1, HDGF, NSD2, CARM1, USP22, REPIN1, LINGO1, TEAD2, TMEM132A, KHSRP, ELAVL3, CDT1, TNRC18, MATCAP1, RECQL4, RABL6, ZNF579, SMARCD1, HNRNPL, SF3A2,
PDAP1, DTX3, CIC, DAZAP1, SETD1A, STRN4, HNRNPD, TRAF7, CACNA1H, METRN, SEPTIN3, MTCL2, NR2F6, UBA1, KIF26A, ADAMTS7, LSS, FOXF2, ARHGAP33, AP3D1, YBX1, CHERP, ZNF503, TUBA1A, RBM15B,
CBX8, GLIS2, CENPB, INCENP, GNAS, AGAP1, EEF2, LZTS2, SH3GL1, NCOR2, MYH10, STMN3, VANGL2, ZMYM3, SOX2, EFS, HS6ST1, BRSK2, SMARCC1, NELFB, ABL1, CADM4, TBC1D16, PPP1R26, TCAF1,
FGD1, RAC3, NINL, LRFN4, RBFOX2, SELENON, FASN, EPN1, JPT2, BASP1, B2M, VARS1, CRMP1, VARS2, NIPSNAP1, CARHSP1, PTPN23, MAP1B, DLGAP4, SAPCD2, FZD2, INTS1, ANKRD11, MAGED4B, RNF40,
FOXM1, GRIN2D, VAT1, HNRNPA3, RAI1, PLXNA1, CNTFR, L1CAM, RPL37A, H2AX, ARHGAP39, MEN1, UBE2M, KCTD15, CAMSAP3, POU3F3, IGDCC3, DVL3, PPFIA3, IGSF3, GPR153, CDK16, LMNB1, ZIC1, ZDHHC8,
IRF2BP1, ZNF282, SLC35E2B, ZNF787, CDC42BPB, AKT1S1, ISYNA1, GSE1, PKN3, RCC2, TONSL, ZNF703, PKMYT1, DCAF7, UBTF, ELFN1, MAP4K4, CPSF1, ANP32A, CAD, GPRIN1, KIFC1, TAF15, FGFR1, GSK3A,
FOXP4, GRIK5, KIF5C, LHX2, GDI1, RANGAP1, ZBTB12, CCDC85C, PYCR1, SLC2A4RG, DLG5, SP8, MYL12A, CACNG4, AGPAT1, POLRMT, PAK4, ATXN2L, SFPQ, CAMK2N2, TMEFF1, TRAF4, KIAA1549, LRRC4B, SCARF2
